Compounds and their targets, Probes & Drugs
Organism: Homo sapiens

PD083342: PPARG (biochemical pActivity 7.51); PPARA (biochemical pActivity 5.0)
PD080752: PPARG (biochemical pActivity 7.52); PPARA (biochemical pActivity 5.0)
ML244 Analog: PPARG (biochemical pActivity 7.54)
SR 1824: PPARG (biochemical pActivity 7.55; cellular pActivity 6.29)
BRL-48482: PPARG (biochemical pActivity 7.66; cellular pActivity 7.95)
PD082624: PPARG (biochemical pActivity 7.75); PPARA (biochemical pActivity 5.72)
PD084945: PPARG (biochemical pActivity 7.85); PPARA (biochemical pActivity 5.61)
PD082829: PPARG (biochemical pActivity 7.89); PPARA (biochemical pActivity 5.0)
PD081925: PPARG (biochemical pActivity 8.0); PPARA (biochemical pActivity 5.0)
PD084828: PPARG (biochemical pActivity 8.15); PPARA (biochemical pActivity 5.0)
LSN862: PPARG (biochemical pActivity 8.15); PPARA (biochemical pActivity 6.11); PPARD (biochemical pActivity 5.38)
PD081087: PPARG (biochemical pActivity 8.15); PPARA (biochemical pActivity 6.3)
ML244 Analog: PPARG (biochemical pActivity 8.22)
PD082498: PPARG (biochemical pActivity 8.22); PPARA (biochemical pActivity 5.57)
PD121410: PPARG (biochemical pActivity 8.3)
PD081129: PPARG (biochemical pActivity 8.3); PPARA (biochemical pActivity 5.92)
PD083072: PPARG (biochemical pActivity 8.3); PPARA (biochemical pActivity 5.99)
PD083628: PPARG (biochemical pActivity 8.3); PPARA (biochemical pActivity 6.25)
SR 2595: PPARG (biochemical pActivity 8.3; cellular pActivity 6.45)
PD081668: PPARG (biochemical pActivity 8.4); PPARA (biochemical pActivity 6.35)
PD085219: PPARG (biochemical pActivity 8.52); PPARA (biochemical pActivity 6.1)
PD082817: PPARG (biochemical pActivity 8.52); PPARA (biochemical pActivity 7.11)
SB-213068: PPARG (biochemical pActivity 8.6); PPARA (biochemical pActivity 6.13)
ML244 Analog: PPARG (biochemical pActivity 8.7)
PD084768: PPARG (biochemical pActivity 8.7); PPARA (biochemical pActivity 5.1)
PD081607: PPARG (biochemical pActivity 8.82); PPARA (biochemical pActivity 5.0)
ML244 Analog: PPARG (biochemical pActivity 9.27)
PD129010: PPARG (cellular pActivity 4.16); PPARA (cellular pActivity 6.1); PPARD (biochemical pActivity 7.85; cellular pActivity 5.6)
CBNQ: PPARG (cellular pActivity 4.64)
(±)-CBCQ: PPARG (cellular pActivity 4.83)
HU-331: PPARG (cellular pActivity 4.98)
CAY10506: PPARG (cellular pActivity 5.0)
CHEMBL1644614: PPARG (cellular pActivity 5.0); PPARD (cellular pActivity 7.98); PPARA (cellular pActivity 5.0)
PPARγ agonist 5: PPARG (cellular pActivity 5.04)
NS-220: PPARG (cellular pActivity 5.09); PPARA (agonist; biochemical pActivity 6.73; cellular pActivity 7.28)
GSK0660: PPARG (cellular pActivity 5.12); PPARA (cellular pActivity 5.21); PPARD (antagonist; biochemical pActivity 6.5; cellular pActivity 5.88)
PD011523: PPARG (cellular pActivity 5.55)
KRP-101: PPARG (cellular pActivity 5.6); PPARD (cellular pActivity 5.72); PPARA (cellular pActivity 7.87)
PPAR agonist 5: PPARG (cellular pActivity 5.72); PPARD (cellular pActivity 5.82); PPARA (cellular pActivity 5.5)
BVT-13: PPARG (cellular pActivity 5.89)
